Organism: Homo sapiens
Source: miEAA, NPInter mature

microRNAs (13):
hsa-miR-532-3p, hsa-miR-29b-2-5p, hsa-miR-33a-3p, hsa-miR-147b-3p, hsa-miR-129-5p, hsa-miR-29a-5p, hsa-miR-615-3p, hsa-miR-744-3p, hsa-miR-106a-3p, hsa-miR-10b-3p, hsa-miR-10a-3p, hsa-miR-218-1-3p, hsa-miR-33b-3p

microRNA set: SNHG10
